Organism: Canis lupus familiaris
Source: Gene Ontology annotations
Aspect: biological process
Evidence codes: IEA electronic annotation

Genes annotated directly (1):
- SELENOS (selenoprotein S): involved in, IEA

Further genes annotated to more specific terms (14):
- AGXT2 (alanine--glyoxylate aminotransferase 2)
- APOE (apolipoprotein E)
- ASS1 (argininosuccinate synthase 1)
- ATP2B4 (ATPase plasma membrane Ca2+ transporting 4)
- CD36 (CD36 molecule)
- CLU (clusterin)
- CX3CR1 (C-X3-C motif chemokine receptor 1)
- DDAH1 (dimethylarginine dimethylaminohydrolase 1)
- HSP90AA1 (heat shock protein 90 alpha family class A member 1)
- IFNG (interferon gamma)
- IL1B (interleukin 1 beta)
- NOSIP
- PKD2 (polycystin 2, transient receptor potential cation channel)
- TNF (tumor necrosis factor)

GO term: regulation of nitric oxide metabolic process
Any process that modulates the frequency, rate or extent of the chemical reactions and pathways involving nitric oxide, nitrogen monoxide (NO), a colorless gas only slightly soluble in water.
Identifier: GO:0080164
Parent terms: is a regulation of metabolic process
Regulates: regulates nitric oxide metabolic process
Child terms with annotated genes: regulation of nitric oxide biosynthetic process (14)
